BioPlanet 2019
Organism: Homo sapiens
Source: Enrichr
Each entry lists genes taking part in a curated pathway.

FMO1, FMO2, FMO3, FMO4, FMO5 (Catalytic cycle of mammalian FMOs)
SLC12A3, SLC12A4, SLC12A5, SLC12A6, SLC12A1, SLC12A2, SLC12A7 (Cation-coupled chloride cotransporters)
NGFR, HDAC3, HDAC1, HDAC2, PRDM4, NGF (Cell cycle negative regulation by p75 neurotrophin receptor)
ACLY, FASN, PKLR, MLXIPL, MLX, AGPAT1, ACACB, ACACA (ChREBP activates metabolic gene expression)
WEE1, CCNB1, CHEK1, CDK1, CDC25C (Chk1/Chk2(Cds1)-mediated inactivation of cyclin B-Cdk1 complex)
GTF2A1, TBP, HDAC3, KAT2B, RXRA, NCOA1, NCOR2, RARA (Chromatin remodeling by nuclear receptors to facilitate initiation of transcription in carcinoma cells)
MBD4, SMUG1, NTHL1, TDG, CCNO (Cleavage of a damaged pyrimidine)
SLCO1B1, ABCB1, ABCC2, ABCC3, UGT1A1, CYP2D6, CYP3A4, UGT2B7 (Codeine and morphine metabolism)
SLC25A16, PANK2, PPCS, PPCDC, COASY (Coenzyme A biosynthesis)
CKMT2, GAMT, SLC6A8, GATM, CKM, CKMT1A, CKB (Creatine metabolism)
NCF2, ITGB5, NCF4, CYBB, CYBA, ITGAV, NCF1, CD36 (Cross-presentation of particulate exogenous antigens (phagosomes))
GGT6, GGT5, GGT7, SHMT2, SHMT1, GBA3, GGT1 (Cyanoamino acid metabolism)
CCNB2, CDC25A, CDK1, CDC25B, CDC25C (Cyclin B2-mediated events)
RANBP2, RANBP1, RCC1, RAN, RANGAP1 (Cycling of Ran in nucleocytoplasmic transport)
PTGIS, CYP4F2, CYP4F3, TBXAS1, CYP4F8 (Cytochrome P450 metabolism of eicosanoids)
CYP2W1, CYP2U1, CYP2S1, CYP3A43, CYP4F11 (Cytochrome P450 metabolism of miscellaneous substrates)
CYP26A1, CYP27B1, CYP26B1, CYP24A1, CYP26C1, CYP2R1 (Cytochrome P450 metabolism of vitamins)
PXN, ACTN1, TESK1, PARVB, RSU1, LIMS1, PARVA, ARHGEF6 (Cytoskeletal remodeling regulation and cell spreading by IPP complex components)
POLA1, POLA2, POLE, POLE2, PRIM2, PRIM1 (DNA replication initiation)
TST, CTH, ETHE1, SLC25A10, SQOR, CDO1, CSAD, SUOX (Degradation of cysteine and homocysteine)
MGAM, AMY2A, AMY1A, AMY2B, AMY1B, SI, TREH, LCT (Digestion of dietary carbohydrate)
PRKCG, STXBP3, PRKCB, PRKCA, STX4 (Disinhibition of SNARE formation)
SERPINB2, SERPINE1, SERPINF2, PLAU, PLAT, PLAUR, PLG, HRG (Dissolution of fibrin clot)
DRD1, DRD2, DRD3, DRD4, DRD5 (Dopamine receptors)
ERBB4, UBC, UBB, NEDD4, WWP1, UBA52, ITCH, RPS27A (Downregulation of ERBB4 signaling)
EDEM1, EDEM2, EDEM3, MAN1B1, UGGT2, UGGT1 (ER quality control compartment (ERQC))
MAP2K2, MAP2K1, MAPK3, CDK1, MAPK1 (ERK activation)
PANX2, GJC1, GJD2, PANX1, GJA10 (Electric transmission across gap junctions)
HSP90AA1, LYPLA1, NOS3, ZDHHC21, CAV1, AKT1, CALM1 (Endothelial NOS activation)
IL5, CCL11, CSF2, CCL5, HLA-DRA, IL3, CCR3, HLA-DRB1 (Eosinophils in the chemokine network of allergy)
F7, F9, F10, F3, TFPI (Extrinsic pathway)
FGF10, FGF1, FGF2, FGF3, FGF22 (FGFR1b ligand binding and activation)
FGF7, FGF10, FGF1, FGF3, FGF22, FGFR2 (FGFR2b ligand binding and activation)
FGF18, FGF17, FGF8, FGF9, FGF20, FGF1, FGFR3 (FGFR3b ligand binding and activation)
GRIA2, JUND, PPP1R1B, CDK5, FOSB (FOSB gene expression and drug abuse)
RXRA, ABCA1, FABP6, NR1H3, NR1H4, NR0B2, LDLR (FXR and LXR regulation of cholesterol metabolism)
TF, EGF, HGS, TFRC, RAB5A, EGFR, EEA1 (FYVE-finger proteins in vesicle transport)
GSK3B, GSK3A, AKT3, FAS, NPPA, AKT1, AKT2 (Fas signaling pathway in cardiomyocytes)
YES1, CASP8, FAS, SMPD1, NCF1, EGFR (Fas signaling pathway in hepatocytes)
CASP8, CASP10, FAS, FADD, FASLG (FasL/CD95L signaling)
